# retinoschisis

Organism: Mus musculus
Source: Rat Genome Database disease ontology annotations
Evidence codes: IAGP association of genotype and phenotype; IMP mutant phenotype; ISO sequence orthology

A vitreoretinal dystrophy characterized by splitting of the neuroretinal layers. It occurs in two forms: degenerative retinoschisis and X chromosome-linked juvenile retinoschisis.

Genes annotated directly (4):
- Abca4 (ATP-binding cassette, sub-family A member 4): ISO from ClinVar PMID:25741868
- Gpr179 (G protein-coupled receptor 179): ISO from ClinVar PMID:22325361
- Rs1 (retinoschisis (X-linked, juvenile) 1 (human)): IAGP PMID:18245825; ISO PMID:10220153; ISO from ClinVar PMID:10533068; 4 more | treatment, IMP PMID:15326152; ISO PMID:16027044
- Tyr (tyrosinase): treatment, ISO PMID:20876567

Identifier: DOID:8465
Synonyms: degenerative retinoschisis; juvenile retinoschisis; retinoschises; RS
Parent terms: is a retinal degeneration
Child terms with annotated genes: X-linked juvenile retinoschisis 1 (1)
